Organism: Homo sapiens
Source: DrugCentral

Targets (15):
- ABCB11 (ATP binding cassette subfamily B member 11): pIC50 5.57; transporter
- ADORA3 (adenosine A3 receptor): pKi 5.531; gpcr
- AKR1B1 (aldo-keto reductase family 1 member B): enzyme
- CA2 (carbonic anhydrase 2): pIC50 6.013; enzyme
- CYP2C9 (cytochrome P450 family 2 subfamily C member 9): pIC50 5.398; enzyme
- CYP3A4 (cytochrome P450 family 3 subfamily A member 4): pKm 3.208; enzyme
- GYS2 (glycogen synthase 2): enzyme
- HTR2B (5-hydroxytryptamine receptor 2B): pKi 6.078; gpcr
- MAOA (monoamine oxidase A): pKi 4.98; enzyme
- MAOB (monoamine oxidase B): pKi 5.02; enzyme
- MAPK1 (mitogen-activated protein kinase 1): pIC50 5.907; kinase
- PPARG (peroxisome proliferator activated receptor gamma): agonist; mechanism of action; pEC50 6.27; nuclear hormone receptor
- PTPN1 (protein tyrosine phosphatase non-receptor type 1): pIC50 4.26; enzyme
- TBXAS1 (thromboxane A synthase 1): pIC50 5.528; enzyme
- UGT1A6 (UDP glucuronosyltransferase family 1 member A6): pKi 4.7; enzyme

Compound: troglitazone
